Phenotype: Ungual fibroma
Species: Homo sapiens
Database: Human Phenotype Ontology gene annotations
Description: Flesh-colored papule in or around the nail bed. Ungual fibromas may be periungual (arising under the proximal nail fold) or subungual (originating under the nail plate).
Identifier: HP:0100804
Synonyms: Koenen tumor; Koenen tumour; Koenen's tumor; Koenen's tumour; Parungual fibromas; Periungual fibroma
Parent terms: is a Fibroma; is a Abnormal periungual morphology; is a Neoplasm of the nail

Genes with this phenotype in their diseases (3):
- TSC1 (TSC complex subunit 1): Tuberous sclerosis complex (ORPHA:805, occasional); Lymphangioleiomyomatosis (ORPHA:538, frequent)
- IFNG (interferon gamma): Tuberous sclerosis complex (ORPHA:805, occasional)
- TSC2 (TSC complex subunit 2): Tuberous sclerosis complex (ORPHA:805, occasional); Lymphangioleiomyomatosis (ORPHA:538, frequent)
